Organism: Homo sapiens
Source: Harmonizome dataset HPO Gene-Disease Associations
Set type: phenotype
Association: gene-phenotype associations by mapping disease genes to disease phenotypes
Measurement: association by data aggregation

Genes (18):
- CD151 (CD151 molecule (Raph blood group))
- CREBBP (CREB binding lysine acetyltransferase)
- EYA1 (EYA transcriptional coactivator and phosphatase 1)
- FGF10 (fibroblast growth factor 10)
- FGFR2 (fibroblast growth factor receptor 2)
- FGFR3 (fibroblast growth factor receptor 3)
- FRAS1 (Fraser extracellular matrix complex subunit 1)
- FREM1 (FRAS1 related extracellular matrix 1)
- FREM2 (FRAS1 related extracellular matrix 2)
- GRIP1 (glutamate receptor interacting protein 1)
- NOP10 (NOP10 ribonucleoprotein)
- PAX1 (paired box 1)
- PTDSS1 (phosphatidylserine synthase 1)
- TCOF1 (treacle ribosome biogenesis factor 1)
- TFAP2A (transcription factor AP-2 alpha)
- TP63 (tumor protein p63)
- TWIST1 (twist family bHLH transcription factor 1)
- UBR1 (ubiquitin protein ligase E3 component n-recognin 1)

Gene list: abnormality of the nasolacrimal system
An abnormality of the nasolacrimal drainage system, which serves as a conduit for tear flow from the external eye to the nasal cavity. (Human Phenotype Ontology, HP_0000614)
Link: http://compbio.charite.de/hpoweb/showterm?id=HP:0000614
